Bone Marrow Failure Syndrome 2
Rattus norvegicus, Rat Genome Database disease ontology annotations

Identifier: DOID:9007049
Synonyms: BMFS2; ERCC6L2-RELATED CONDITION; ERCC6L2-RELATED DISORDERS; PANCYTOPENIA-DEVELOPMENTAL DELAY SYNDROME
Parent terms: is a Congenital Bone Marrow Failure Syndromes
Evidence codes: ISO sequence orthology

Genes annotated directly (2):
- Ercc6l2 (ERCC excision repair 6 like 2): ISO from OMIM; ISO from ClinVar PMID:24507776
- Gck (glucokinase): ISO from ClinVar PMID:12627330
